Organism: Bos taurus
Source: Gene Ontology annotations
Aspect: biological process
Evidence codes: IEA electronic annotation

Genes annotated directly (1):
- ABCA12 (ATP binding cassette subfamily A member 12): involved in, IEA

Further genes annotated to more specific terms (1):
- SCP2 (sterol carrier protein 2)

GO term: positive regulation of intracellular lipid transport
Any process that activates or increases the frequency, rate or extent of the directed movement of lipids within cells.
Identifier: GO:0032379
Synonyms: up regulation of intracellular lipid transport; up-regulation of intracellular lipid transport; upregulation of intracellular lipid transport
Parent terms: is a positive regulation of lipid transport; is a regulation of intracellular lipid transport; is a positive regulation of intracellular transport
Regulates: positively regulates intracellular lipid transport
Child terms with annotated genes: positive regulation of intracellular sterol transport (1)
